15208663-SuppTable1a
Homo sapiens, Harmonizome dataset GeneSigDB Published Gene Signatures

Study: PMID:15208663
Link: http://genesigdb.org/genesigdb/signaturedetail.jsp?signatureId=15208663-SuppTable1a
Set type: PubMedID
Association: gene-PubMedID associations by PubMedID of publication reporting gene signature
Measurement: association by data aggregation

Genes (196):
MYO1B, SH3BP4, CXCL2, GTF3A, GSTP1, PRPS2, AGO2, KRT18, COL9A3, GPR35, INHBA, PGK1, PTMS, PBK, CLN5, TOMM40, CALU, SOX9, ADRM1, EIF4EBP1, DPEP1, SPP1, STC1, CLDN2, SNRPG,
MCM3, ASCL2, PRDX4, TACSTD2, SHMT2, GPX2, TRIP13, MMP11, COL4A1, ANXA5, ECT2, SMOC1, RANGAP1, LBR, TRAP1, TKT, THY1, CKS2, PRKDC, CDK1, NCAPG2, APOL1, SF3B3, PABPC1, ETS2,
PODXL, KCNIP1, TGFBI, RIPK2, KRT23, UBE2C, COL3A1, CGREF1, SLC26A3, NME2, TMED2, MCM7, HMMR, RPL35, STMN1, LIF, ABHD2, GGH, TOMM34, UHRF1, RPS7, LRRC55, RFC3, SMS, RPL8,
EN2, HSPA8, GDF1, CA9, CSE1L, KLK10, SSBP1, TMEM9, CCT7, RNF10, MRPL3, HSPA5, SORD, RRM2, RPL22L1, PPIL1, BACE2, PAFAH1B3, FRS3, TIMM10, HMGA1, CDKN3, PCNA, ASPH, PSMA3,
EML2, WARS1, RPL10, DNAJA1, MMP7, ANXA1, GFUS, LDHB, EIF2S2, APEX1, GTF2F2, SULF1, NQO1, MMP1, PLOD3, UBA2, SLC7A1, BID, YAP1, NEK2, VSNL1, ANLN, BMP4, IFNW1, PABPC3,
TIMP1, S100P, NME1, S100A9, RPS21, TCN1, ENC1, HMGB1, SNRPD2, CXCL3, CCT3, HSPE1, ME1, RAE1, AXIN2, PKM, KCTD5, MIF, ADAM9, CPNE7, COL1A2, CD44, RRS1, LEF1, CXCL10,
MCM6, CCT6A, SQLE, CST4, STAT1, SLC1A5, GTF2IRD1, XPOT, COL12A1, DHCR7, TIMM13, PSMB2, ETV4, EREG, TVP23B, MRPL15, CCNB2, DTYMK, SPARC, BST2, RANBP1, NUTF2, PROSER1, EIF5A, H2AZ1,
DUSP4, TRIM28, CXCL9, PSMA2, SNRPB, PTTG1, TNFRSF6B, IFI30, IMPDH1, PLS3, LCN2, DKC1, NELFCD, IL13RA2, CLDN1, RAD21, PPIB, POLD2, NEK6, CCNA2, SOX4
